Set: cell differentiation in spinal cord (GO:0021515)
Species: Danio rerio
Database: FishEnrichr library GO Biological Process GeneRIF Predicted zscore
Set type: genes predicted for the term from their co-expression with genes already linked to it

Genes (67):
abrab, akap12b, ambra1b, amfra, aspm, bptf, cad, cc2d2a, cemip2, chd7, chd8, clocka, col12a1a, col12a1b, ctbp1, ctcf, ctnna1, dag1, dcbld2, draxina, ep300a, ep300b, ephb4a, fgfr1a, gli1,
gli2b, gon4lb, greb1, has2, hcfc1a, hspg2, igf1rb, igf2bp1, irx3b, jag2b, kat6a, kdm6ba, kif7, lama1, lhx9, lrp5, mul2, myh10, myog, nes, nipblb, notch3, pdgfrb, pdlim5a, pkd2,
ppp1r12a, prdm5, prickle2b, prpf8, rbpja, sall4, smarca4a, smo, snai1b, sppl3, tfap2c, tjp1a, uhrf1, vangl2, wnt3a, zbtb16a, zdhhc16a
